Transcription factor: ZNF474 (zinc finger protein 474)
Species: Homo sapiens
Database: ChEA3 tissue library, lung
Content: genes co-expressed with the factor in samples of this tissue

Co-expressed genes (300):
SNTN, SPAG6, VWA3B, ODAD4, LRRC18, SAXO2, RSPH4A, C7orf57, DNAI3, CNGA4, ANKRD66, CCDC190, DRC2, CAPSL, MAP3K19, CABCOCO1, CFAP206, CIMAP3, FAM216B, ROPN1L, SPATS1, DRC1, RIBC1, LDLRAD1, ODAD2,
TMEM232, LRRIQ1, DNAI2, CFAP77, RSPH1, SPAG17, CFAP58, TEKT1, NEK10, CCDC39, RP11-405F3.2, STOML3, APOBEC4, WDR38, TMEM231, CYP2F1, WDR49, OMG, OSCP1, CFAP52, C1orf87, CCDC60, TEX26, CIBAR2, DNAI7,
ZMYND10, IQUB, CFAP263, MDH1B, SPATA18, DNAI1, CCDC181, C6orf118, TSPAN1, DCDC2B, CFAP61, CFAP43, MS4A8, LRGUK, UBXN10, PLEKHG7, C1orf141, ZBBX, CCDC146, SPAG8, CIMIP1, PLEKHS1, EFHB, OR4D5, RP11-331H2.4,
MARCHF10, CCDC33, RP11-467J12.4, DRC3, AC112220.2, NME9, TTC29, SERPINB3, LRRC71, CFAP57, DNALI1, CAPS, C11orf16, ARMC3, RAB36, ADGB, RP11-550I15.1, SLC44A4, ECT2L, AK8, GRAMD2B, SERPINI2, CFAP210, LRRC23, CFAP91,
DNAH12, NME5, LRRC46, MORN5, CDHR3, TCP11X2, ODAD3, CFAP126, CFAP45, C22orf15, TUBA4B, TSNAXIP1, AC026348.1, NEK11, RP5-926E3.1, PACRG, SRD5A2, FRMPD2, FANK1, HYDIN, AKAP14, ERICH3, CFAP53, DRC9, MTND4LP26,
SAXO4, TPPP3, RSPH10B, GSTA2, RP1, DNAH7, TSGA10, CCDC78, DYDC2, CFAP70, SPMIP6, CDHR4, OR5AZ1P, TEKT2, CCDC17, OR51G1, CHST9, TSPAN19, ALOX15, FHAD1, PZP, MTCYBP27, EEF1GP6, DNAH3, DYNLT5,
CLXN, CTD-2272G21.3, OR8K1, CFAP276, DNAAF1, NSUN7, LOC102723475, AK7, WFDC6, ERICH5, MROH9, EFCAB10, VWA3A, CCDC89, CFAP65, CFAP90, DHRS9, TEKT4, OR51A3P, BBOF1, DUSP18, DUXAP1, NWD1, DNAH6, DRC10,
VNN3P, GPR162, TMEM190, MUC15, TMEM67, GSTA1, RP3-461P17.6, CCDC170, FAM174A, RP11-359P18.2, DEGS2, ARMC2, EPPIN-WFDC6, CIMIP6, TRAPPC2P2, GAS2L2, NHLRC4, TTC21A, DNAJA4, LCA5, MNS1, CCDC191, EFHC1, SPEF2, HSPD1P21,
HNRNPDP2, ADH7, DYNLRB2, LRRC10B, BPIFB1, CDK20, RFX3, TMEM225, CCDC40, MAPK10, CFAP73, MAP6, CTD-2272D18.2, RP4-735N21.1, SPAG16, DNAH5, BEST4, LZTFL1, ARSFP1, CCNO, AGBL2, CFAP47, PIH1D2, CD164L2, DRC12,
DTHD1, CFAP44, DNAAF3, SLC22A16, DZIP3, ECRG4, SPEF1, CFAP144, RABL2A, ZNF214, PIERCE1, STOX1, DNAH10, CIMIP2B, OR5W2, RP11-561O4.1, FOXJ1, SLC22A4, DLEC1, FYB2, PTPRT, HOATZ, DZIP1L, XKRYP3, LYPD2,
KCNE1, DNAJB13, CFAP119, CR392000.1, KIF27, ODAD1, CFAP46, OR6K2, DIO1, CYP4X1, FAM8A4P, FABP5P14, DNAH9, ZNF750, CATSPERD, IFT172, KLHDC9, FABP6, OR9R1P, RP11-802H3.1, ENPP5, CDS1, FRG2IP, SPACA9, RP11-191H23.1,
DEUP1, TTLL9, CFAP157, RP11-68D16.2, DRC7, PPP1R42, DRC5, CCDC81, FLACC1, SCGB1A1, ELF3, DRC11, TRIM49C, CALML4, IK, GNA14, RFX2, PRR29, ANKFN1, CCDC74B, MAPK15, CEP126, CFAP95, CFAP100, LMNTD1
